Disease: isolated growth hormone deficiency type IB
Species: Homo sapiens
Database: Rat Genome Database disease ontology annotations
Description: An isolated growth hormone deficiency characterized by autosomal recessive inheritance of low but detectable levels of GH, short stature, significantly retarded bone age, and a positive response and immunologic tolerance to growth hormone therapy that has material basis in mutation in the GH1 or GHRHR genes on chromosomes 17q23.3 and 7p14.3, respectively.
Identifier: DOID:0060874
Synonyms: congenital IGHD type IB; congenital isolated GH deficiency type IB; congenital isolated growth hormone deficiency type IB; dwarfism of Sindh; GHRHR-RELATED CONDITION; GHRHR-RELATED DISORDERS
Parent terms: is a isolated growth hormone deficiency; is a pituitary gland disease
Evidence codes: EXP inferred from experiment; IAGP association of genotype and phenotype

Genes annotated directly (3):
- GH1 (growth hormone 1): EXP from CTD; IAGP from ClinVar; IAGP from OMIM; 4 more
- GH-LCR: IAGP from ClinVar PMID:26467025
- GHRHR (growth hormone releasing hormone receptor): IAGP from ClinVar; IAGP from OMIM; IAGP from ClinVar PMID:10944436; 10 more
